Relations of Homo sapiens AK8 in curated interaction databases, through Pathway Commons

AK8 interacts with ALKBH3 (IntAct/BioGRID) [PMID 25416956]; ARL13B (BioGRID) [PMID 35844135]; CASP6 (IntAct) [PMID 32814053]; CCDC102B (IntAct/BioGRID) [PMID 25416956]; CDK18 (IntAct/BioGRID) [PMID 32296183]; CFTR (IntAct) [PMID 35156780]; CNTF (IntAct/BioGRID) [PMID 32296183]; DNALI1 (IntAct) [PMID 32814053]; DPY30 (IntAct/BioGRID) [PMID 32296183]; ERN1 (IntAct) [PMID 32814053]; FBXO7 (BioGRID) [PMID 27503909]; FKBP1A (IntAct) [PMID 32814053]; HAUS1 (IntAct/BioGRID) [PMID 25416956]; HIP1 (IntAct) [PMID 32814053]; HSPA2 (IntAct) [PMID 32814053]; KLF11 (IntAct) [PMID 32814053]; LAMP2 (IntAct) [PMID 32814053]; MAP3K7CL (IntAct/BioGRID) [PMID 25416956, 32296183]; MCM7 (IntAct/BioGRID) [PMID 25416956, 31515488]; MID1IP1 (IntAct/BioGRID) [PMID 25416956]; PRMT6 (IntAct/BioGRID) [PMID 23455924]; RAN (IntAct) [PMID 32814053]; RBM39 (IntAct/BioGRID) [PMID 25416956]; SH3GLB1 (IntAct) [PMID 32814053]; SMG9 (IntAct/BioGRID) [PMID 32296183].
AK8 interacts with SYT17 (IntAct/BioGRID) [PMID 32296183]; UBE2Z (IntAct/BioGRID) [PMID 25416956]; ZMAT2 (IntAct/BioGRID) [PMID 25416956].